# NR3C2 (nuclear receptor subfamily 3 group C member 2)

Organism: Homo sapiens
Source: ChEA3 tissue library, circulatory
Content: genes co-expressed with the factor in samples of this tissue

Co-expressed genes (300):
PARP12 ZCCHC2 MERTK PALM2AKAP2 NOTCH1 ARHGAP29 S1PR1 POGK CLEC9A FBXO28 CD274 PRDM10 DOCK9 EGFL7 DOCK4 USP18 RRP1B CDK17 ZNF697 SNRK DTX3L DDX60L UVRAG SOX7 PKIA
ZNF438 ZMYND8 TRPM1 RIGI NOL4L STYK1 ACR TBC1D30 KDM3B ABCB11 NPBWR1 TNFRSF10A PLPBP USP25 IFIH1 ACSM4 CMPK2 ARFGEF3 TDRD7 SP110 FAM107B ATXN1L KDR DDX60 PNPT1
MX2 RSAD2 PRKCE HERC5 CHD7 CYP1A1 FERMT3 HERC6 MC5R CTRB1 RAPGEF2 CDYL2 IFIT3 MX1 OAS2 CTRB2 EHD4 CBL PARP9 SNAPC1 CCDC50 PPP1R13B CCDC88C PLXNA2 OAS1
IFNA20P SH2B3 HELZ2 RP4-641G12.3 RBMS2 ZBTB40 TJP1 SMTNL1 NUP153 SH2D4B OAS3 SEC14L1 CEACAM20 IRF7 IFIT1 CARD8 OASL TEKT1 EPHA2 CANX IFI6 TGIF2 GRIK4 MAP2 INO80
FBXO39 LATS2 PKN1 CSRNP2 ARHGAP31 HSD3B2 TAL1 OR7E115P TMEM62 SRMS PLEKHG1 SPTA1 DCLRE1CP1 NUP98 SLC8A2 ZFYVE26 HSD3B1 EPHA8 EPSTI1 BATF2 RNF213 BCL6B LNX2 FGD5 GIT1
NOP14 FRMD4B LRPPRC ANO2 MIA-RAB4B ZKSCAN2 ISG15 RP11-476C8.2 ARHGEF28 ZBED4 OR7E26P ARHGAP24 ZZEF1 MAU2 EIF4G2 MIDEAS FAM193A CHRFAM7A IL33R KIF13B SMIM23 SLC12A7 PARP14 UNC5CL MYO5A
CLEC1A IFIT5 MLKL TTLL5 RPS20P23 USP36 CDH5 PRKCH BEND7 RPL6P12 TAP2 RPH3AL TRIM25 ZC3H4 CSRNP1 LARP4B PRKACB CCNJ PRSS51 NXF5 ZBTB39 PTPN1 RP11-331F4.4 IFIT2 WDFY4
ZNF618 IL4I1 LY75 LMTK2 TRIM14 LRIT3 AFF3 LRRC8C ATP2B3 KIAA1671 SHE GNAT1 RASIP1 EIF2AK2 CCNB3 IFI16 WWC3 GJB4 HAUS2 SLC6A13 GABRR2 TBC1D4 SLC5A4 ZRSR2P1 PDS5A
UTRN DASS-161H22.6 HOXD1 PUS7 ZFP3 HSD17B3 ADAR SLC35F2 RASA3 RNF38 TRMT44 RTP4 RP11-113K21.3 OR2K2 NLRP9 ATF6 KLHL3 AVPR2 SASH1 SHROOM2 ZNFX1 HHEX ETV7 LUZP1 TGFBRAP1
CTNNA1 SLC15A3 TRIM5 SCN5A FUT7 MYCT1 GPR142 CIPC CELF1 GPATCH1 MECOM BCAN GRAPL PTK2 MARK1 GARRE1 ESAM IGF2BP1 CLCN4 GFM1 SCARF1 TRAF6 PRKD2 XPO4 ANKRD40
ZSWIM6 AFDN ELMO1 ERN1 ABL2 LMAN1L ZNF792 N4BP3 HSF5 GCNT2 ATE1 TANC1 FAM194C PTPRE PPFIBP1 ATP1B1 ERC2 CRAMP1 TAP1 TNFSF18 RRH ZNF620 USHBP1 CAMSAP1 AC255361.1
ZDHHC13 SAMD9 ALPK3 KPNA4 LSG1 CDV3 GDF15 NHLH1 TACC1 LAP3 SQSTM1 PARP10 HSD3BP5 USP31 IFI44 SLC35G2 DIS3L LGALS9 SRGAP2 GPRASP3 IP6K1 RNF133 ZCCHC18 VWA3A SAMD4A
